GO term: regulation of cell communication
Species: Sus scrofa
Database: Gene Ontology annotations
Description: Any process that modulates the frequency, rate or extent of cell communication. Cell communication is the process that mediates interactions between a cell and its surroundings. Encompasses interactions such as signaling or attachment between one cell and another cell, between a cell and an extracellular matrix, or between a cell and any other aspect of its environment.
Identifier: GO:0010646
Parent terms: is a regulation of cellular process
Regulates: regulates cell communication
Child terms with annotated genes: regulation of signal transduction (1901); positive regulation of cell communication (1048); negative regulation of cell communication (839); regulation of cell communication by electrical coupling (3); regulation of hormone secretion (118); regulation of transmission of nerve impulse (8); regulation of Wnt protein secretion (3); regulation of AV node cell action potential (2); regulation of Purkinje myocyte action potential (1); regulation of SA node cell action potential (2); regulation of trans-synaptic signaling (269)
Aspect: biological process
Further genes annotated only to more specific terms: 2181
Evidence codes: IEA electronic annotation

Genes annotated directly: involved in, IEA (12):
FMR1, NEDD4, GSG1L, PLK3, NRG1, HIP1, NEURL1, ITSN1, RPTOR, DDO, OSM, LIF
